PMC6529937-Table 1.xlsx-IRF1 Dependent Upregulated-Gene IRF1
Homo sapiens, Enrichr library Rummagene transcription factors

Study: PMC6529937
Set type: gene sets mined from supplementary tables of open-access papers
Resource: https://rummagene.com/

Genes (84):
ANGPT1, PDPN, GPNMB, GREM1, PADI2, AFF3, SLITRK6, COL4A4, PTGER4, EDN2, ALCAM, LDLR, MSMO1, LSS, CNR1, NETO1, CPA4, WNT5A, VWA5A, HSPA8, DUSP1, CLIC5, NMU, IGF2, CYP4X1,
ITGB8, NKX2-1, PCDH20, PDE3A, HMGCS1, MCTP1, FASN, EDN1, MGLL, NR3C2, ID1, KLRG2, ACSS2, WNT7B, DKK1, PLPP3, CHRM3, GAS1, DCLK1, GDA, RBP4, THBS1, PPP1R16B, INSIG1, KCNIP3,
FHDC1, RASGRF1, ID3, FABP3, KRT80, CCN2, NPR3, TUBB3, CCN5, COL4A3, KCNB1, PTGER2, CACNG4, PRSS23, CHST2, WSCD1, ADRA1B, ABCA8, GPRC5A, PCSK9, PRUNE2, NTF3, PRKG2, KCNJ2, INHA,
NID2, TMEM47, KRT81, ATOH8, HSPA1A, FBXO32, AARD, RGCC, PDE10A
